Organism: Danio rerio
Source: Gene Ontology annotations
Aspect: biological process
Evidence codes: IMP mutant phenotype

Genes annotated directly (2):
- b4galt7 (beta-1,4-galactosyltransferase 7): acts upstream of or within, IMP PMID:31862401
- nod1 (nucleotide-binding oligomerization domain containing 1): acts upstream of or within, IMP PMID:28592872

GO term: hatching behavior
The specific behavior of an organism during the emergence from an egg shell. In Drosophila for example, the larva swings its head reiteratively through a semicircular arc, using its mouth hooks to tear apart the chorion in front of it and thus free itself from within the egg shell.
Identifier: GO:0035187
Synonyms: hatching behaviour
Parent terms: is a behavior; part of hatching
